Organism: Xenopus laevis
Source: Alliance of Genome Resources disease annotations
Evidence codes: IEA electronic annotation

Associated genes (2):
- col4a1.L (collagen, type IV, alpha 1 L homeolog): implicated via orthology, IEA based on COL4A1 (Hsa)
- col4a1.S (collagen, type IV, alpha 1 S homeolog): implicated via orthology, IEA based on COL4A1 (Hsa)

Disease: brain small vessel disease 1
A brain small vessel disease that is characterized by fragile small blood vessels in the brain, leukoencephalopathy, increased risk of stroke, seizure and migraine and in some cases Axenfeld-Riegar anomaly that has material basis in autosomal dominant inheritance of heterozygous mutation in the collagen type IV alpha 1 chain gene (COL4A1) on chromosome 13q34.
Identifier: DOID:0090125
Synonyms: autosomal dominant retinal arteriolar tortuosity, infantile hemiparesis, and leukencephalopathy; brain small vessel disease 1 with or without ocular anomalies; brain small vessel disease with Axenfeld-Riegar anomaly; brain small vessel disease with Axenfeld-Rieger anomaly; brain small vessel disease with hemorrhage; brain small vessel disease with or without ocular anomalies
Parent terms: is a autosomal dominant disease; is a brain small vessel disease; is a Retinal Hemorrhage; is a Leukoencephalopathies
